Organism: Homo sapiens
Source: Human Reference Atlas ASCT+B tables
Organ: allen brain
References: Siletti, Kimberly et al. 2022. "Transcriptomic diversity of cell types across the adult human brain." bioRxiv. https://doi.org/10.1101/2022.10.12.511898; https://doi.org/10.1101/2022.10.12.511898

Gene markers (3):
CNDP1, LINC01608, NTNG1

Cell type: COP_42, allen brain
Located in: thalamus
